# Dll (Distal-less)

Organism: Drosophila melanogaster
Source: GTRD 18.06
Method: at least one ChIP-seq meta-cluster of the factor in the promoter, -1000 to +100 bp from the transcription start site

Bound genes (58):
- Hex-A (Hexokinase A)
- pum (pumilio)
- Pgk (Phosphoglycerate kinase)
- dve (defective proventriculus)
- srp (serpent)
- sima (similar)
- Octalpha2R (alpha2-adrenergic-like octopamine receptor)
- Atpalpha (Na pump alpha subunit)
- CG11658 (uncharacterized protein)
- aralar1 (aralar1)
- rpr (reaper)
- dar1 (dendritic arbor reduction 1)
- tmod (tropomodulin)
- FBgn0261353
- Hr38 (Hormone receptor-like in 38)
- noc (no ocelli)
- bol (boule)
- Tet (Ten-Eleven Translocation (TET) family protein)
- spri (sprint)
- melt (melted)
- CG12290 (uncharacterized protein)
- lncRNA:CR45552 (long non-coding RNA:CR45552)
- shot (short stop)
- Moe (Moesin)
- CG12768 (uncharacterized protein)
- lncRNA:CR44655 (long non-coding RNA:CR44655)
- ftz-f1 (ftz transcription factor 1)
- Dpp10 (Dipeptidyl peptidase 10)
- lncRNA:CR42746 (long non-coding RNA:CR42746)
- mgl (Megalin)
- shn (schnurri)
- Nt5b (5' nucleotidase B)
- FBgn0003328
- Nost (Nostrin)
- Pde8 (Phosphodiesterase 8)
- moody (moody)
- ptc (patched)
- trol (terribly reduced optic lobes)
- Bacc (Bacchus)
- Trf2 (TATA box binding protein-related factor 2)
- inv (invected)
- fz (frizzled)
- CG13506 (uncharacterized protein)
- UbcE2H (Ubiquitin conjugating enzyme E2H)
- retn (retained)
- chrb (charybde)
- mir-4955 (mir-4955 stem loop)
- Pvf1 (PDGF- and VEGF-related factor 1)
- CHES-1-like (Checkpoint suppressor 1-like)
- msi (musashi)
- ps (pasilla)
- FBgn0261381
- Awh (Arrowhead)
- Cad86C (Cadherin 86C)
- rhea (rhea)
- trbl (tribbles)
- jbug (jitterbug)
- mamo (maternal gene required for meiosis)
